Organism: Danio rerio
Source: Gene Ontology annotations
Aspect: molecular function
Evidence codes: IEA electronic annotation

Genes annotated directly (3):
- cmpk1: enables, IEA
- ak1 (adenylate kinase 1): enables, IEA
- guk1a (guanylate kinase 1a): enables, IEA

Further genes annotated to more specific terms (9):
- ak2 (adenylate kinase 2)
- ak7a (adenylate kinase 7a)
- ak6 (adenylate kinase 6)
- taf9 (TAF9 RNA polymerase II, TATA box binding protein (TBP)-associated factor)
- ak3 (adenylate kinase 3)
- ak7b (adenylate kinase 7b)
- ak8 (adenylate kinase 8)
- ak9 (adenylate kinase 9)
- ak5 (adenylate kinase 5)

GO term: nucleoside monophosphate kinase activity
Catalysis of the reaction: a ribonucleoside 5'-phosphate + ATP = a ribonucleoside 5'-diphosphate + ADP.
Identifier: GO:0050145
Synonyms: nucleoside-phosphate kinase activity
Parent terms: is a phosphotransferase activity, phosphate group as acceptor; is a nucleobase-containing compound kinase activity
Child terms with annotated genes: AMP kinase activity (9); GMP kinase activity (1); UMP kinase activity (2); CMP kinase activity (1)
